# KLF5 (KLF transcription factor 5)

Organism: Homo sapiens
Source: ChEA3 tissue library, all tissues
Content: genes co-expressed with the factor in samples of this tissue

Co-expressed genes (300):
PERP POF1B MISP MYH14 LAD1 PKP3 FXYD3 B3GNT3 ST14 CLDN7 AQP3 MST1R TRIM29 LGALS4 FUT3 FAM3D KRT20 EPCAM CDH17 MYO5B CALML4 ELF3 PRR15L TSPAN8 MYO1D
JUP IRF6 NHSL3 SPINT1 TJP3 CDX2 GPA33 PRSS8 MALL SDCBP2 CDX1 TMEM54 CBLC ST6GALNAC1 DSC3 INAVA SERPINB13 GUCY2C CLCA1 ALS2CL EPS8L3 PLS1 TP63 ARHGEF16 SERPINB5
CLRN3 ATP8B1 DSP PRR15 EPS8L2 PHGR1 CLDN4 MUC13 SLC44A4 ZNF750 CAPNS2 BAIAP2L1 GNA11 CTNND1 SDC1 CHP2 AOC1 RP3-395C13.1 CGN ARHGEF5 HSD11B2 BICDL2 MYO1A GJB3 SACK1H
ZG16 TACSTD2 DSG2 FERMT1 ENTPD8 PPL SERINC2 CDHR5 RAB25 EHF NAB1 CEACAM5 SCNN1A SLC26A3 IL22RA1 C1orf116 NHERF4 PLCB3 MEP1A FCGBP ISX CES2 PLSCR4 TSPAN1 STK24
VILL ELMO3 MOGAT2 ADGRF4 USH1C TFCP2L1 MPP7 TNS4 CDH1 CDC42BPG TFF3 CERS3 BTNL3 ACSL5 GALNT3 GUCA2A DSG1 DSC2 S100A14 HHLA2 UGT1A10 PTPRH HR CAPN5 TMIGD1
MTMR11 CD9 KRT77 N4BP2L1 CDHR2 DUOXA1 CYP4F12 GPR15LG AMN CLCA4 GJB5 SLC5A1 CAST PKP1 AADACL2 EPPK1 PIGR SLC9A3 SH3RF2 CDS1 LSR MAL2 ATP2C2 HKDC1 HTR6
CLCA2 MGAT4B COL17A1 IL20RB SCEL CDC42EP5 SI SACK1B CEP170B EPB41L4B TRIM31 TMEM238L CAPN9 PLEKHG6 CDKN2B FABP1 SFN EVPL ITPR3 ESRRA IFFO2 GPR87 ACE2 DHRS11 GJB4
GCNT3 DSG3 RIPK4 CAPN1 S100P EPS8L1 NECTIN1 SLC6A19 NIPAL1 CWH43 ITGB4 MAOA VIL1 F11R GJB2 LIMA1 BAIAP2L2 SLC39A5 CSTA CAPZA2 BPIFC NBL1 SLC13A2 LRRC70 MUC17
ESRP1 ENPEP DPEP1 ANO9 B4GALNT3 CD2AP CCL15-CCL14 BTNL8 PLA2G4F FER1L6 PPP1R14D OLFM4 MUC3A DMBT1 CLDN1 BCKDHB GRHL3 DEFA6 TINAGL1 XPNPEP2 KIAA1671 GBA3 TMBIM1 AGR3 KPLCE
ANXA8L1 C11orf86 CRYBG2 PRSS22 TMC4 SLC26A2 SH3D19 VDR HOOK1 SACK1G GPX2 HPGD REG4 C19orf33 CLDN23 PRAP1 NXPE4 APOBEC1 RAPGEFL1 HNF4G FABP2 AGR2 IGHA2 PROM2 MAN2A1
TM9SF3 RETNLB TMEM45B ABHD17C FAM120A GUCA2B ACE ERBB3 DEFA5 SOWAHB CNOT12 DHRS9 CDHR1 CLTB EPHA2 RBP2 SLC23A1 CLDN8 SLC51B ACTN4 MEP1B SSH3 ANXA8 CCDC68 SLC10A2
GGT6 ETS2 ADH1C B3GALT5 ANPEP LRP5 ADTRP ALDOB CLDN3 DGAT1 ZDHHC5 ARHGEF34P KLF4 SACK1E UGT2B17 CYBRD1 GMDS HNF4A CPO LYPD8 ESRRAP2 SELENOP SEMA4B SDC4 ESRP2
